Cyanidioschyzon merolae strain 10D: curated Gene Ontology annotations
Source: UniProt-GOA
Evidence codes: IDA direct assay; ISS sequence or structural similarity

chloroplast (cellular component, GO:0009507)
- CYME_CMQ393C (Protein translocase subunit SecA): part of, IDA PMID:22361818

mitochondrion (cellular component, GO:0005739)
- CYME_CMS035C (Ferrochelatase): part of, IDA PMID:23700350

ATP hydrolysis activity (molecular function, GO:0016887)
- CYME_CMM237C (Actin): enables, ISS
